Nosema bombycis: curated Gene Ontology annotations
Source: UniProt-GOA
Evidence codes: IDA direct assay

spore wall (cellular component, GO:0031160)
- G0Z414 (Spore wall protein 5): part of, IDA PMID:22140229
